Organism: Homo sapiens
Source: Probes & Drugs

Targets (10):
- ADAM10 (ADAM metallopeptidase domain 10): biochemical pActivity 7.66
- ADAM17 (ADAM metallopeptidase domain 17): biochemical pActivity 7.85; cellular pActivity 6.0
- ADAM33 (ADAM metallopeptidase domain 33): inhibitor; biochemical pActivity 5.99
- ADAM8 (ADAM metallopeptidase domain 8): inhibitor; biochemical pActivity 6.0
- ERBB2 (erb-b2 receptor tyrosine kinase 2): cellular pActivity 7.17
- MMP12 (matrix metallopeptidase 12): biochemical pActivity 7.77
- MMP14 (matrix metallopeptidase 14): biochemical pActivity 6.11
- MMP2 (matrix metallopeptidase 2): biochemical pActivity 7.44
- MMP3 (matrix metallopeptidase 3): biochemical pActivity 5.43
- MMP9 (matrix metallopeptidase 9): biochemical pActivity 6.44

Compound: INCB3619
